Gene set: increased interleukin-13 secretion
Species: Mus musculus (genes given as human orthologs)
Database: Harmonizome dataset MPO Gene-Phenotype Associations
Description: increase in the production or release of a cytokine synthesized by T-cells that produces proliferation, immunoglobulin isotype switching, and immunoglobulin production by immature B-cells, and appears to play a role in regulating inflammatory and immune responses (Mammalian Phenotype Ontology, MP_0008672)
Link: http://www.informatics.jax.org/searches/Phat.cgi?id=MP:0008672
Set type: phenotype
Association: gene-phenotype associations from phenotyping studies of knockout mice
Measurement: association by various assays depending on phenotype

Genes (22):
- IL4 (interleukin 4)
- LPAR2 (lysophosphatidic acid receptor 2)
- RGS16 (regulator of G protein signaling 16)
- MMP9 (matrix metallopeptidase 9)
- GPR84 (G protein-coupled receptor 84)
- HAVCR1 (hepatitis A virus cellular receptor 1)
- POU2AF1 (POU class 2 homeobox associating factor 1)
- FLG (filaggrin)
- SIRT7 (sirtuin 7)
- TSLP (thymic stromal lymphopoietin)
- CD300LF (CD300 molecule like family member f)
- MUC2 (mucin 2, oligomeric mucus/gel-forming)
- TNFSF13 (TNF superfamily member 13)
- CISH (cytokine inducible SH2 containing protein)
- FBN1 (fibrillin 1)
- RAD50 (RAD50 double strand break repair protein)
- CD300A (CD300a molecule)
- ITK (IL2 inducible T cell kinase)
- ATF3 (activating transcription factor 3)
- DUSP4 (dual specificity phosphatase 4)
- MEFV (MEFV innate immunity regulator, pyrin)
- TNFRSF21 (TNF receptor superfamily member 21)
